# outward rectifier potassium channel activity

Organism: Sus scrofa
Source: Gene Ontology annotations
Aspect: molecular function
Evidence codes: IBA biological aspect of ancestor; IEA electronic annotation; ISS sequence or structural similarity

Enables the transmembrane transfer of a potassium ion by an outwardly-rectifying voltage-gated channel. An outwardly rectifying current-voltage relation is one where at any given driving force the outward flow of K+ ions exceeds the inward flow for the opposite driving force.

Genes annotated directly (1):
- KCNQ1 (potassium voltage-gated channel subfamily Q member 1): enables, ISS; IEA

Genes annotated directly: enables, IBA; IEA (7):
- KCNK17 (potassium two pore domain channel subfamily K member 17)
- KCNK4 (potassium two pore domain channel subfamily K member 4)
- KCNK3 (potassium two pore domain channel subfamily K member 3)
- KCNK5 (potassium two pore domain channel subfamily K member 5)
- KCNK16 (potassium two pore domain channel subfamily K member 16)
- KCNK10 (potassium two pore domain channel subfamily K member 10)
- KCNK9 (potassium two pore domain channel subfamily K member 9)

Genes annotated directly: enables, IBA (7):
A0A5G2RAL2, F1SSK0, KCNK12, KCNK13, KCNK6, KCNK7, KCNT2

Further genes annotated to more specific terms (2):
KCND1, KCND2

Identifier: GO:0015271
Parent terms: is a voltage-gated potassium channel activity
Child terms with annotated genes: A-type (transient outward) potassium channel activity (2)
